# developmental dysplasia of the hip

Organism: Homo sapiens
Source: Alliance of Genome Resources disease annotations
Evidence codes: IAGP association of genotype and phenotype

A bone development disease characterized by abnormality of the seating of the femoral head in the acetabulum.

Associated genes (2):
- TRIM33 (tripartite motif containing 33): implicated, IAGP
- LRP1 (LDL receptor related protein 1): implicated, IAGP

Further genes annotated to more specific terms (1):
GDF5

Identifier: DOID:0060930
Synonyms: acetabular dysplasia; DDH; developmental hip dysplasia
Parent terms: is a bone development disease; is a Congenital Hip Dislocation
Child terms with annotated genes: developmental dysplasia of the hip 1 (1)
